# PMC10111806-12885 2023 10774 MOESM1 ESM.xlsx-dn H-1 Vs NC-1-Unnamed 15

Organism: Homo sapiens
Source: Enrichr library Rummagene signatures
Set type: gene sets mined from supplementary tables of open-access papers
Resource: https://rummagene.com/

Labelled down (812):
POLR3B, DTYMK, TRMT2A, NDN, TIMM21, ENTREP3, SEMA3G, ARHGEF4, EPHB4, TMEM208, EIF4G1, TMEM186, P2RX2, KIRREL3, CGB7, U2AF2, TFAP4, BMP8A, TIMM8A, POLE, CACTIN, ANGPTL4, NAT14, REEP2, DERPC,
IMP4, DDX49, TPRN, COMMD9, IGFBP6, OVOL3, FBXW9, QTRT1, GPRC5A, PTP4A1, ABCB10, FAM174C, KMT5C, TSR1, RIBC1, MRPL4, VARS1, SLC5A6, PSMB3, DVL1P1, GTPBP4, EEF2KMT, ODC1, HSPE1, CDK4,
LHB, VARS2, EIF5AL1, CYB561D2, ANKAR, H2AC19, FAAP100, DOLPP1, NXT1, FERMT1, SMOC1, SLX1B, WDR43, CHCHD6, SIGLEC24P, POLDIP2, MTCP1, LYAR, IL7R, HAPLN3, MCM6, MCM2, FAHD1, RAN, ENDOG,
UTP15, HAUS7, CMSS1, ITPA, GPAA1, AP5Z1, SLC47A2, ABCB1, UTP4, ATAD3B, MRPL38, KLF15, TRIM65, SULT4A1, CCDC86, RCC2, SLC35E4, TXNL4B, TMEM147, HGH1, POLR3H, TRAP1, CYB561, H2AC18, COMMD4,
PARD3B, MRAP, PRH2, MEOX2, PAK4, TSNAXIP1, NME1, GZMH, SSNA1, ELMO3, METRN, IPO13, NR2C2AP, RNF26, PPP1R10, RRP7BP, BOP1, NOL6, PSMD11, NDOR1, CAND2, CGB8, CGB2, ASPA, CTSF,
TYMS, AAR2, PRB4, ACTR5, TIMM50, CALR, BTBD6, SENP3, SLC19A1, PPIL1, CCNA1, GTF3C6, FOXG1, PHB1, SCRIB, TALDO1, GMPPB, PRKDC, DOLK, DNASE1L2, MRPS28, MRPL20, BYSL, NEURL4, RTEL1,
MRTO4, EPHX3, MT1X, ISG20L2, MATK, SRRT, MTHFD1, B4GALT2, CCDC102A, IL20RB, CABP4, ABCE1, TRIM28, TUSC1, CTU2, URB2, NDUFB7, RRP9, DKK3, GTPBP6, CNPPD1, MEX3D, PELP1, MYLK2, DHX9,
SLC25A47, ZNF512B, DPP6, IPO5, FASTKD4, CAPN15, RRP7A, NOC4L, NOP56, CLEC14A, ZNF598, NCS1, WDR4, GDAP1, FAXDC2, SLX1A, LZTR1, NDUFAF8, MRPL41, PHEX, B4GALNT1, TIMM17A, GRWD1, POMT2, CCT7,
ABCG8, LANCL2, GEMIN4, ORC1, ARMC6, EPHA10, SACK1E, PODNL1, SLC25A10, ALG3, ATCAY, LRRC14, SLC25A22, ATP4A, TXNDC5, SLC29A4, SCG3, PATZ1, PCYT2, TELO2, TUBB6, KIF6, C1QBP, PSMB5, MRPS26,
NTHL1, FEM1A, CCT2, TRAPPC2L, GUCY1A2, PSMA7, MRPS7, TNFAIP6, MYBBP1A, OLR1, MED10, SEZ6L, PSMC3, STEAP3, WDR77, SAPCD2, HPDL, TMEM201, RPS26P11, TRMT1, SLC75A1, POLR1B, WDR90, NPAS1, PRH1,
DUS3L, TRMT61A, FABP5P3, MCM10, ECHS1, PES1, KRT80, CCDC124, KREMEN2, PEMT, FOXRED2, TSACC, HS3ST3B1, PITX1, TONSL, CCDC34, SDF2L1, PPP1R14B, MRPL15, PPP1R37, ATAD3C, NOX1, SIVA1, STOML2, PRDM11,
ANAPC2, URM1, CLPTM1L, CYP26B1, HS3ST1, ATP5MC1, SLC4A11, TOMM40, TEDC1, RABL6, NOC2L, TRIAP1, EXOSC2, PSMB6, PIERCE1, PGBD5, TFB2M, SETD1A, CGB5, JMJD8, ERG, EIF5A, TNIP3, DDX56, MICOS13,
SIGLECL1, JMJD7, PKMYT1, AKR1C2, EIF4A3, MRPL27, AEN, AVEN, TWNK, ATP6V0C, PCNX3, DOHH, TIMM8B, BEX1, BDH1, ULBP2, PMPCA, UQCR11, CHTF8, TM9SF1, FAM86B1, MRPL24, RPUSD2, NOLC1, RPS26,
CXCL10, PDXP, UNC5C, RRS1, GPR137, RUVBL2, GABBR2, DNAH11, FUZ, CCDC137, SLC52A2, GPR156, S100A1, FARSA, RSPH4A, ESS2, CILP2, MRM3, FEN1, PRTN3, LRFN4, AGMAT, LAGE3, MBD3, CLBA1,
GNL3, MLC1, EIF3B, MGAT4C, ANAPC11, CCDC106, BCCIP, SARS2, SMPD4, WDR18, PDRG1, DCTPP1, IL12A, LYZ, NIM1K, PID1, TAF1C, DYNC2I2, ZNF804A, RBM15B, ZNRD2, CDC6, SLC4A9, TRIP13, DDX21,
ZNHIT2, ALDH1B1, CNTD1, FAM222A, TCOF1, GZMB, SUV39H1, NME2P1, TUBA1C, THOC6, PRKAG1, MIIP, C1QB, SNRNP25, TMEM160, REXO4, MMP21, LRRC45, NOL11, UNG, S100A8, PEBP1, TARBP2, PRB3, BMP8B,
MTG1, PLEKHJ1, PUS1, POLR1A, TIMM10, UTP20, DHX33, WDR46, PALD1, PUS7, BRINP2, CDC25A, REX1BD, MAG, CHERP, JTB, AKR1C1, PDF, ZNF668, ILDR2, TREM2, PRELID1, SLX9, ATAD3A, NR1H4,
PRRT4, SLC6A11, SLC25A33, TIMP4, WNT10B, MIMS1, PRLHR, REXO1, PAM16, KHSRP, ULBP3, CHTF18, ZMYND19, BRIX1, TMEM217B, CHD5, TK1, OGFOD2, CHADL, SGPP2, ABCF2, CCT3, PMCHL1, BGLAP, BMP7,
ARVCF, PTCHD4, CENPM, BEND3, NT5C, HSP90AB1, HSP90AA1, RRP12, SMYD2, CHST2, RPP40, ALOX15, ANKLE1, SERF1A, SNRPB, FAM86B2, TOE1, SCAMP3, SSRP1, SRM, CRLF1, TACR1, TSR3, PIGQ, APOD,
PRMT5, CDC45, ALDH1A1, UHRF1, MAL2, CYP27B1, B3GALT6, HHATL, HBA1, WDR62, COA7, PLAAT3, KBTBD8, ALKAL2, NAPRT, PUF60, RPS17, NME2, POP1, GET3, KPNB1, CCDC85B, OXTR, PUSL1, COMTD1,
CCNF, CSE1L, HNRNPL, PMCHL2, TCEAL3, PDCD11, FKBP4, RANGAP1, HBD, PSMG3, MARS2, LRFN5, MRPS16, WNT16, PRMT1, TEDC2, FABP5, CPNE7, KCNG3, EEF1AKMT4, SLC38A5, MRPL12, LTV1, SLC39A4, KCNJ9,
GINS2, LRRC59, RAVER1, DVL1, MCM5, LRP1B, CLUH, ZWINT, FTSJ3, GPS2, TNPO2, SERF1B, PFAS, MRPS12, RRH, GPRIN1, TERT, GAL, BMPR1B, PRB1, DKC1, ASGR1, DPH2, CCDC198, DLL4,
SLC7A2, HEATR1, PA2G4, PSD2, ATP1A2, TRMU, SLC47A1, UBIAD1, ASPNAT, TEKT2, CATSPERQ, SFXN2, H2AZ1, LETM1, ULBP1, TTC4, ZMPSTE24, NIFK, CDC20, DDX51, GALNT16, RNF31, GRIN1, ADRM1, RIC8A,
MCAT, TFRC, CRYBB2, ZNF628, MANEAL, SPR, MYO3B, ZC3H4, NCDN, RANBP1, GLRA1, PRPF19, HNRNPAB, CCNE1, COQ4, METTL1, DCN, SLC33A2, DMKN, FBXL19, SMYD5, PPP1R27, GFM1, H2AC8, CENPX,
KANK3, LMF2, KAT2A, BMP2, KNOP1, GEMIN5, ASNSD1, RECQL4, ZBTB2, GADD45GIP1, PUM3, PYCR3, TOMM22, HSPBP1, HMGN2, PPRC1, VPS9D1, PPP2R2C, HSD17B10, MS4A2, TBL3, WNT7B, DHX37, TUFM, ZNF408,
UPF1, EDARADD, PMCH, CD320, XRCC6, LGALS12, DDX39A, GALR3, MT2A, SF3B5, FTCD, TCEAL5, ALYREF, HSP90AB3P, NHEJ1, NFKBIB, L3MBTL2, METTL26, MRM2, PSMD2, SLCO4A1, MRPS2, JPH3, UBL5, UQCC3,
NCLN, RASGRP2, NPM3, RITA1, IPO4, NXT2, CHRNA10, PIGW, SLC26A1, INTS1, H2AC4, ADAMTS9, CCT5, E2F2, DFFB, KCNK10, HSD11B1, RHBDL1, NOP16, SACK1G, POLD2, S100A13, PLPPR3, PCNT, EBNA1BP2,
FAM107A, BOLA3, POLR1G, BEX2, GFAP, EPCAM, DNAAF5, TINAGL1, CLN6, LSMEM2, NKAIN3, POLE3, MCM3, NUCLEOLIN, PEX10, AKR1C3, IL17D, MAZ, ZDHHC12, MEPCE, TSSC4, ZNF503, TIMM13, TREML1, HRAS,
RPUSD1, SNAPC4, CTPS1, GAR1, GFER, CPTP, NUDT16L1, OXCT2, AVPR2, NOTCH3, GPR83, THOP1, IFRD2, NME1-NME2, OGFOD1, ERN2, EMC8, ABCF2-H2BK1, NDC1, POLR2L, THAP7, DUS1L, LGR4, S100A9, INSRR,
TRMT10A, HBB, SLC52A1, MOK, BRMS1, NUBP2, NIP7, ZNF276, NAGPA, SIGLEC1, KIAA1671, NAXE, HBA2, LRRD1, TIMM44, ARPC1B, KCNK2, RCC1, CCDC78, TCF15, RHBDL3, METTL24, CGB1, MYBL2, TRUB2,
ARL16, PCLAF, GCDH, NAA10, FBXL6, ATP4B, ARHGEF16, SNCAIP, EEF1D, EHD1, GALK1, NT5DC2, CGB3, NEFH, ALG1L2, TMEM217, DDX28, RCL1, KIF12, ELAC2, KIF7, HAGHL, GNG13, GJC2, KCNJ14,
ARMC5, CTXN1, DARS2, TOP3B, NCAPH2, TMSB15A, DDX25, SLC39A14, NME3, AKR1C4, CHRDL2, CCT6A, FANCG, HSP90AA4P, TP53TG5, HASPIN, FZD9, PAICS, PGAM5, TTLL12, SLN, TAC4, ACP4, CDKL4, ALG1,
GINS3, RRP1B, SAC3D1, NTMT1, ATP6V0B, MCM7, KCNS2, ZNF787, PRB2, LMNB2, CAD, CTHRC1

Study: PMC10111806
